# complement component C1q complex

Organism: Gallus gallus
Source: Gene Ontology annotations
Aspect: cellular component
Evidence codes: IEA electronic annotation

A protein-containing complex composed of six subunits of each of the three homologous polypeptide chains C1QA, C1QB, and C1QB. It is a subunit of the complement C1 complex. In addition to complement activation, C1q appears to have roles in homeostasis and cellular development, superoxide (O2-) production by neutrophils, blood coagulation and neurological synapse pruning.

Genes annotated directly (1):
- C1QA (complement C1q A chain): part of, IEA

Identifier: GO:0062167
Synonyms: C1q; Complement 1q
Parent terms: is a extracellular protein-containing complex
